# ROM1

Organism: Homo sapiens
Source: miEAA, miRTarBase mature

microRNAs (2):
hsa-miR-26b-5p, hsa-miR-124-3p
